Organism: Escherichia coli K-12
Source: Gene Ontology annotations
Aspect: molecular function
Evidence codes: IBA biological aspect of ancestor; IDA direct assay; IEA electronic annotation; IEP expression pattern; IMP mutant phenotype; IPI physical interaction; NAS non-traceable author statement

Genes annotated directly (9):
- rbsR (DNA-binding transcriptional dual regulator RbsR): enables, IEP PMID:23651393
- xylF (xylose ABC transporter periplasmic binding protein): enables, IPI with D-xylose PMID:7037773; IMP PMID:8581399; IEA
- ytfQ (galactofuranose ABC transporter periplasmic binding protein): enables, IBA
- pgi (glucose-6-phosphate isomerase): enables, IBA
- rbsB (ribose ABC transporter periplasmic binding protein): enables, IPI with beta-D-ribopyranose PMID:1583688; IBA
- araF (arabinose ABC transporter periplasmic binding protein): enables, IDA PMID:338992
- fucU (L-fucose mutarotase): enables, IEA
- alsB (D-allose ABC transporter periplasmic binding protein): enables, IPI with beta-D-allose PMID:10064713; IBA
- rbsD (D-ribose pyranase): enables, IEA

Complexes and other annotated entities (2):
- Galactofuranose ABC transporter complex: enables, NAS PMID:19744923
- Arabinose ABC transporter complex: enables, NAS PMID:2656640

Further genes annotated to more specific terms (5):
fimH, glk, rhaA, ulaR, ybiX

GO term: monosaccharide binding
Binding to a monosaccharide. Monosaccharides are the simplest carbohydrates; they are polyhydroxy aldehydes H[CH(OH)]nC(=O)H or polyhydroxy ketones H[CHOH]nC(=O)[CHOH]mH with three or more carbon atoms. They form the constitutional repeating units of oligo- and polysaccharides.
Identifier: GO:0048029
Parent terms: is a carbohydrate binding; is a small molecule binding
Child terms with annotated genes: galactose binding (1); D-glucose binding (1); D-mannose binding (1); L-ascorbic acid binding (2); rhamnose binding (1); fucose binding (1)
